Vertebral, Cardiac, Renal, and Limb Defects Syndrome 2
Homo sapiens, Rat Genome Database disease ontology annotations

An autosomal recessive congenital malformation syndrome characterized by vertebral segmentation abnormalities, congenital cardiac defects, renal, and distal mild limb defects.(OMIM)

Identifier: DOID:9003412
Synonyms: congenital NAD deficiency disorder 2; KYNURENINASE DEFICIENCY, COMPLETE; VCRL2
Parent terms: is a Vertebral, Cardiac, Renal, and Limb Defects Syndromes; is a amino acid metabolic disorder
Evidence codes: IAGP association of genotype and phenotype

Genes annotated directly (1):
- KYNU (kynureninase): IAGP from ClinVar; IAGP from OMIM; IAGP from ClinVar PMID:17334708; 2 more
